microRNA set: GTPase regulator activity
Species: Homo sapiens
Database: miEAA, miRPathDB GO Molecular function mature

microRNAs (7):
hsa-miR-208a-3p hsa-miR-208b-3p hsa-miR-31-5p hsa-miR-4278 hsa-miR-499a-5p hsa-miR-553 hsa-miR-6824-5p
